Organism: Homo sapiens
Source: miEAA, miRWalk GO mature

microRNAs (87):
- hsa-let-7a-5p
- hsa-let-7b-5p
- hsa-let-7e-5p
- hsa-miR-1-3p
- hsa-miR-100-5p
- hsa-miR-103a-3p
- hsa-miR-10a-5p
- hsa-miR-1229-3p
- hsa-miR-124-3p
- hsa-miR-125b-5p
- hsa-miR-126-3p
- hsa-miR-128-3p
- hsa-miR-136-5p
- hsa-miR-141-3p
- hsa-miR-142-3p
- hsa-miR-143-3p
- hsa-miR-148a-3p
- hsa-miR-148b-3p
- hsa-miR-153-3p
- hsa-miR-155-5p
- hsa-miR-15a-5p
- hsa-miR-15b-5p
- hsa-miR-16-5p
- hsa-miR-17-5p
- hsa-miR-181a-5p
- hsa-miR-181b-5p
- hsa-miR-181c-5p
- hsa-miR-181d-5p
- hsa-miR-182-5p
- hsa-miR-18a-3p
- hsa-miR-192-5p
- hsa-miR-193b-3p
- hsa-miR-195-5p
- hsa-miR-196b-5p
- hsa-miR-199a-5p
- hsa-miR-200b-3p
- hsa-miR-200c-3p
- hsa-miR-204-5p
- hsa-miR-208a-3p
- hsa-miR-20a-5p
- hsa-miR-21-5p
- hsa-miR-215-5p
- hsa-miR-222-3p
- hsa-miR-23b-3p
- hsa-miR-24-2-5p
- hsa-miR-24-3p
- hsa-miR-26a-5p
- hsa-miR-26b-5p
- hsa-miR-296-3p
- hsa-miR-296-5p
- hsa-miR-29a-3p
- hsa-miR-29b-3p
- hsa-miR-29c-3p
- hsa-miR-30c-5p
- hsa-miR-30e-3p
- hsa-miR-31-5p
- hsa-miR-320a-3p
- hsa-miR-320b
- hsa-miR-324-3p
- hsa-miR-331-3p
- hsa-miR-335-5p
- hsa-miR-33a-5p
- hsa-miR-34a-5p
- hsa-miR-34b-3p
- hsa-miR-34b-5p
- hsa-miR-34c-5p
- hsa-miR-361-5p
- hsa-miR-365a-3p
- hsa-miR-375-3p
- hsa-miR-378a-3p
- hsa-miR-383-5p
- hsa-miR-423-3p
- hsa-miR-423-5p
- hsa-miR-429
- hsa-miR-449a
- hsa-miR-451a
- hsa-miR-615-3p
- hsa-miR-630
- hsa-miR-633
- hsa-miR-7-5p
- hsa-miR-744-5p
- hsa-miR-877-5p
- hsa-miR-9-5p
- hsa-miR-92a-3p
- hsa-miR-93-3p
- hsa-miR-93-5p
- hsa-miR-96-5p

microRNA set: GO0007565 female pregnancy
